# (R,R)-DPEN

Organism: Homo sapiens
Source: Probes & Drugs

Targets (8):
- DPP4 (dipeptidyl peptidase 4): biochemical pActivity 4.35
- GRIN1 (glutamate ionotropic receptor NMDA type subunit 1): biochemical pActivity 5.38
- GRIN2A (glutamate ionotropic receptor NMDA type subunit 2A): biochemical pActivity 5.38
- GRIN2B (glutamate ionotropic receptor NMDA type subunit 2B): biochemical pActivity 5.38
- GRIN2C (glutamate ionotropic receptor NMDA type subunit 2C): biochemical pActivity 5.38
- GRIN2D (glutamate ionotropic receptor NMDA type subunit 2D): biochemical pActivity 5.38
- GRIN3A (glutamate ionotropic receptor NMDA type subunit 3A): biochemical pActivity 5.38
- GRIN3B (glutamate ionotropic receptor NMDA type subunit 3B): biochemical pActivity 5.38
